Organism: Mus musculus
Source: Alliance of Genome Resources curated wild-type expression
Aspect: anatomical structure

Genes expressed here (4):
- Pax3 (paired box 3): (TS21, knock-in reporter) PMID:15132998
- Arx (aristaless related homeobox): (TS21, RNA in situ) PMID:17932502
- Col1a1 (collagen, type I, alpha 1): (TS21, RNA in situ) PMID:8785585
- Col1a2 (collagen, type I, alpha 2): (TS21, RNA in situ) PMID:8785585

Further genes annotated to more specific terms (241):
Acta2, Actc1, Acvrl1, Acyp2, Adar, Ahsg, Alcam, Alx4, Ankrd1, Arhgap36, Arpp21, Art1, Art5, Axl, B3galt2, Baalc, Barx1, Barx2, Bcor, Bmp3, Casq2, Cblb, Cbx1, Ccz1, Cd248,
Cdh15, Cdhr1, Chrna1, Chrnb1, Chrnd, Chrne, Chrng, Cited1, Ckm, Col25a1, Cpa6, Csrp3, Ctnna1, Ctnnb1, Cxcl12, Cyp3a11, Dact3, Dct, Ddit4l, Des, Dll1, Dner, Dpyd, E2f1, Eepd1,
Eif2ak2, Eln, Epha3, Erbb2, Erbb3, Esx1, Ext1, Fam20b, Fgf5, Fgf6, Fgfr4, Fgfrl1, Fibin, Flnc, Fn1, Foxo1, Foxp1, Foxp2, Fst, Fus, Gabbr1, Gja5, Gpc1, Gpc4, Gpx7,
Grb10, Gria2, Grin2a, Gucy1b1, Hacd1, Hgf, Hjv, Hmga2, Homer1, Homer2, Homer3, Hs6st2, Il1rapl1, Il33, Irx1, Itgav, Itih5, Jag1, Kank4, Kcnd2, Kera, Kif1b, Kif21a, Kif26b, Klhl1,
Klhl40, Kmt2d, Kremen2, Lifr, Lmod3, Lum, Magel2, Man1a, Map2k1, Map2k2, Mc1r, Meox1, Meox2, Mfap5, Mirg, Mmp14, Mmp2, Msc, Mstn, Msx1, Musk, Mustn1, Mybpc1, Myf5, Myf6,
Myh1, Myh15, Myh2, Myh3, Myh4, Myh6, Myh7, Myh7b, Myh8, Myhc, Myl1, Myl2, Myl3, Myl4, Mylpf, Mymx, Myod1, Myog, Myom1, Myom2, Myom3, Nat10, Ndrg2, Nedd4, Nefl,
Neo1, Nes, Nid1, Nnat, Npy2r, Nr2f1, Nr2f2, Nrk, Ntn1, Nxpe2, Olfm1, Opa3, Palmd, Pam, Parm1, Pax7, Pcdh11x, Pdgfa, Pdgfrb, Pgk1, Phlda1, Pitrm1, Pitx2, Pitx3, Plpp3,
Plpp7, Pomc, Ppard, Ppfia4, Ppm1l, Prkaca, Prkar1a, Prkd3, Prox1, Pygm, Ralgps2, Rapgef5, Rapsn, Rasl11b, Rbm24, Rgs5, Rimklb, Rmdn3, Robo1, Rps9, Rspo2, Ryr1, Scx, Sema5a, Sema6a,
Serpine2, Sf3b4, Shox2, Six1, Slc14a1, Slc26a7, Slc5a3, Slc6a2, Slitrk1, Slk, Smpx, Snap25, Sned1, Spry1, Spry2, Spry4, Synm, Tceal3, Tead4, Tes, Thbs4, Timp2, Tle2, Tmem14c, Tmod1,
Tnfrsf19, Tnmd, Tnnc1, Tnnc2, Tpm1, Tppp3, Traf3ip3, Tspan9, Ttn, Tyrp1, Ufsp1, Vim, Wnt4, Zeb1, Zeb2, Zfp703

Structure: craniocervical region muscle
Identifier: EMAPA:37259
Parent terms: part of musculature; part of craniocervical region
Child terms with annotated genes: cranial muscle (232); neck muscle (24)
